Phenotype: increased pituitary gland tumor incidence
Species: Mus musculus
Database: Mouse Genome Informatics, Mammalian Phenotype annotations of single-gene genotypes
Description: greater than the expected number of neoplams in the pituitary gland occurring in a specific population in a given time period
Identifier: MP:0010320
Synonyms: increased pituitary gland tumour incidence
Parent terms: is a abnormal pituitary gland morphology; is a increased nervous system tumor incidence; is a increased gland tumor incidence
Child terms with annotated genes: increased pituitary adenoma incidence (15); increased pituitary adenohypophysis tumor incidence (4); increased pituitary melanotroph tumor incidence (1)

Genes whose perturbation gives this phenotype (4):
- Cdkn1b (cyclin dependent kinase inhibitor 1B): Cdkn1b<tm1Ako>/Cdkn1b<tm1Ako> PMID:9744866; Cdkn1b<tm3Mlf>/Cdkn1b<tm3Mlf> PMID:16537495
- Cul9 (cullin 9): Cul9<tm1.2Yxi>/Cul9<+> PMID:21487039; Cul9<tm1.2Yxi>/Cul9<tm1.2Yxi> PMID:21487039
- Men1 (multiple endocrine neoplasia 1): Men1<tm1.1Ctre>/Men1<+> PMID:17409423; Men1<tm1Rvt>/Men1<+> PMID:19620250
- Rb1 (RB transcriptional corepressor 1): Rb1<tm1Tyj>/Rb1<+> PMID:12498715; Rb1<tm1Tyj>/Rb1<+> PMID:21788502; Rb1<tm1Tyj>/Rb1<+> PMID:24662053

Further genes annotated to more specific terms (12):
Aip, Brip1, Cdkn2c, Drd2, Foxo3, Helq, Pomc, Prdm2, Prl, Rgsc1033, Rint1, Thrb
